Set: MCF7 Cytosol C4 30609389
Species: Homo sapiens
Database: Enrichr library SubCell BarCode
Set type: proteins located in a subcellular compartment
Resource: http://www.subcellbarcode.org/

Genes (120):
PDCL, CAPN2, GCLC, ABRACL, NT5C2, NRDC, AARS1, SCRN1, ALDOC, FCHSD1, CSTB, NUDT1, TARS1, CRLF3, ANXA6, FAH, ANXA5, TPT1, ATG4A, EEF1A1, RABGGTB, IFIH1, UBE2O, GDI1, CAPN7,
AACS, TUBA4A, ST13, TES, NME1-NME2, CAP1, TBCD, CCDC43, HS1BP3, PGD, SERPINB8, MTPN, ALDH1A3, CZIB, ACOT11, RABGGTA, ME1, NUDT15, EEF2K, CAP2, CBL, EEF2, C14orf119, PRDX6, PHAF1,
PLCG2, NADSYN1, GSTM3, G6PD, STMN2, UGP2, OLA1, ENO3, STARD5, S100P, DBNL, SMAP1, TUBB4B, DPYD, GLCCI1, GDI2, AAMDC, AFP, GGACT, HARS1, IRF3, CAPN1, THNSL2, ATG7, FBP1,
IKBKG, GOT1, SMAP2, TSC22D2, VPS37B, GART, WARS1, CMPK1, DBI, COTL1, THUMPD3, PKM, CBS, RAP1GDS1, NSMAF, ARHGDIA, CDC37L1, SMYD5, NRBP1, GFPT1, TGM2, EEF1A2, NUTF2, RRM1, PAICS,
CRTC1, ATIC, METTL2B, PXN, LZTFL1, GGCT, ACBD7, TAGLN2, CSK, MAP2K1, DRG2, USP47, FKBP1A, RANBP1, CPPED1, PPAT, FBXW2, HSPB1, PYCARD, PDE5A
